tacc/tog complex
Homo sapiens, Harmonizome dataset COMPARTMENTS Text-mining Protein Localization Evidence Scores

A protein complex that contains the transforming acidic coiled coil (TACC) protein and the TOG protein (Mia1p/Alp7p and Alp14, respectively, in fission yeast), and is involved in microtubule array remodeling as cells progress through the cell cycle. The TACC/TOG complex is conserved in eukaryotes, associates with microtubules, and shuttles between the nucleus and the cytoplasm during interphase. (Gene Ontology, GO_0070850)

Set type: cellular component
Association: protein-cellular component associations from automated text-mining of biomedical literature
Measurement: association by text-mining

Genes (1):
CKAP5
